GO term: L-kynurenine:2-oxoglutarate transaminase activity
Species: Dictyostelium discoideum
Database: Gene Ontology annotations
Description: Catalysis of the reaction: 2-oxoglutarate + L-kynurenine = H2O + kynurenate + L-glutamate. The product 4-(2-aminophenyl)-2,4-dioxobutanoate is converted into kynurenate by a spontaneous reaction. Also acts on 3-hydroxykynurenine to form xanthurenate.
Identifier: GO:0016212
Synonyms: kynurenine-oxoglutarate aminotransferase activity; kynurenine-oxoglutarate transaminase activity
Parent terms: is a transaminase activity
Aspect: molecular function
Evidence codes: IEA electronic annotation

Genes annotated directly (2):
- aatA (aspartate aminotransferase): enables, IEA
- ccbl (cysteine-S-conjugate beta-lyase): enables, IEA
